response to endothelin
Homo sapiens, Gene Ontology annotations

Any process that results in a change in state or activity of a cell or an organism (in terms of movement, secretion, enzyme production, gene expression, etc.) as a result of an endothelin stimulus. Endothelin is any of three secretory vasoconstrictive peptides (endothelin-1, -2, -3).

Identifier: GO:1990839
Parent terms: is a response to peptide hormone
Child terms with annotated genes: cellular response to endothelin (10)
Aspect: biological process
Evidence codes: IEA electronic annotation

Genes annotated directly (1):
- EDNRB (endothelin receptor type B): involved in, IEA

Further genes annotated to more specific terms (10):
KLF3 KLF4 KLF11 KLF2 PRKD1 CRK KLF1 KLF15 IRS2 KLF5
